Relations of Homo sapiens LINS1 in curated interaction databases, through Pathway Commons

LINS1 interacts with APEX1 (BioGRID) [PMID 28986522]; BCAS2 (BioGRID) [PMID 33961781]; CLK1 (BioGRID) [PMID 26167880]; ELAVL1 (BioGRID) [PMID 19322201]; HNF1A (BIND) [PMID 14988562]; HNF4A (BIND) [PMID 14988562]; PLRG1 (IntAct/BioGRID) [PMID 28514442, 33961781]; PRPF19 (BioGRID) [PMID 33961781, 35271311].